Organism: Homo sapiens
Source: Gene Ontology annotations
Aspect: biological process
Evidence codes: IBA biological aspect of ancestor; IDA direct assay; IEA electronic annotation; IEP expression pattern; IMP mutant phenotype; ISS sequence or structural similarity

Genes annotated directly (20):
- CYP7A1 (cytochrome P450 family 7 subfamily A member 1): involved in, IDA PMID:19965590; IEA
- ERN1 (endoplasmic reticulum to nucleus signaling 1): involved in, IDA PMID:20103773; IEA
- IGF1R (insulin like growth factor 1 receptor): involved in, IBA
- LIN28A (lin-28 RNA binding posttranscriptional regulator A): involved in, ISS (occurs in skeletal muscle tissue); IEA
- MIR146A (microRNA 146a): involved in, IDA (occurs in retinal blood vessel endothelial cell) PMID:28433754
- MIR15A (microRNA 15a): involved in, IDA (occurs in retinal blood vessel endothelial cell) PMID:30365148
- MIR16-1 (microRNA 16-1): involved in, IDA (occurs in retinal blood vessel endothelial cell) PMID:30365148
- OGT (O-linked N-acetylglucosamine (GlcNAc) transferase): involved in, IDA PMID:37541260
- PCK1 (phosphoenolpyruvate carboxykinase 1): involved in, IDA PMID:30193097; IBA
- PCK2 (phosphoenolpyruvate carboxykinase 2, mitochondrial): involved in, IBA; IEA
- PRKAA1 (protein kinase AMP-activated catalytic subunit alpha 1): involved in, ISS (occurs in axon; occurs in hippocampal neuron; occurs in dendrite; occurs in hippocampal neuron; occurs in neuronal cell body); IEA
- PRKAA2 (protein kinase AMP-activated catalytic subunit alpha 2): involved in, ISS (occurs in axon; occurs in hippocampal neuron; occurs in dendrite; occurs in hippocampal neuron; occurs in neuronal cell body); IEA
- PRKACA (protein kinase cAMP-activated catalytic subunit alpha): involved in, IDA PMID:19949837
- RACK1 (receptor for activated C kinase 1): involved in, IDA PMID:20103773
- RPTOR (regulatory associated protein of MTOR complex 1): involved in, IDA PMID:37541260
- TRA2B (transformer 2 beta homolog): involved in, IMP PMID:25689357
- UNC13B (unc-13 homolog B): involved in, IDA PMID:19641095
- USF1 (upstream transcription factor 1): involved in, IMP PMID:7852331; IEA
- USF2 (upstream transcription factor 2, c-fos interacting): involved in, IMP PMID:7852331; IEA
- ZNF236 (zinc finger protein 236): involved in, IEP PMID:9299475

Genes annotated directly: involved in, IEA (38):
ENDOG GLCCI1 CYBA SRF MIR320C2 SMAD3 NPTX1 FOXO3 CMA1 GATA4 OPRK1 TGFB1 SMAD4 NPPA GCLC GCLM MIR320D2 SLC12A7 GHRHR TREM2 KAT5 COL1A1 AGER MIR320B1 MIR337
SERPINF1 FIS1 NCF1 MIR320D1 HNF1A MIR320A CASR SLC29A1 IRS2 MIR320E MIR320C1 GPX1 MIR320B2

Genes annotated directly: involved in, ISS (5):
- ADCY8 (adenylate cyclase 8)
- XBP1 (X-box binding protein 1)
- MIRLET7G (microRNA let-7g)
- ZBTB20 (zinc finger and BTB domain containing 20)
- PAX2 (paired box 2)

Genes annotated directly: involved in, ISS; IEA (6):
- GPER1 (G protein-coupled estrogen receptor 1)
- GAS6 (growth arrest specific 6)
- UCP2 (uncoupling protein 2)
- SOX4 (SRY-box transcription factor 4)
- KCNB1 (potassium voltage-gated channel subfamily B member 1)
- SLC39A14 (solute carrier family 39 member 14)

Complexes and other annotated entities (8):
- Hsa-Mir-320-P1_pre stem-loop: involved in, IEA
- Hsa-Mir-320-P2a_pre stem-loop: involved in, IEA
- Hsa-Mir-320-P2b_pre stem-loop: involved in, IEA
- Hsa-Mir-320-P3_pre stem-loop: involved in, IEA
- Hsa-Mir-320-P4_pre stem-loop: involved in, IEA
- HSALNT0177094: involved in, IEA
- HSALNT0248966: involved in, IEA
- novel transcript: involved in, IEA

Further genes annotated to more specific terms (13):
MLXIPL, PTPRN2, RAB11B, SELENOT, PTPRN, PDX1, NKX6-1, RAB11FIP2, CLTRN, CGA, FSHR, FSHB, RAB11FIP5

GO term: cellular response to glucose stimulus
Any process that results in a change in state or activity of a cell (in terms of movement, secretion, enzyme production, gene expression, etc.) as a result of a glucose stimulus.
Identifier: GO:0071333
Parent terms: is a intracellular glucose homeostasis; is a response to glucose; is a cellular response to hexose stimulus
Child terms with annotated genes: glucose mediated signaling pathway (7); insulin secretion involved in cellular response to glucose stimulus (11)
